GO term: establishment of protein localization to organelle
Species: Gallus gallus
Database: Gene Ontology annotations
Description: The directed movement of a protein to a specific location on or in an organelle. Encompasses establishment of localization in the membrane or lumen of a membrane-bounded organelle.
Identifier: GO:0072594
Synonyms: establishment of protein localisation to organelle
Parent terms: is a establishment of protein localization
Child terms with annotated genes: protein import into nucleus (57); protein transmembrane import into intracellular organelle (29); protein insertion into mitochondrial membrane (8); ubiquitin-dependent endocytosis (4); establishment of protein localization to chromosome (11); establishment of protein localization to endoplasmic reticulum (29); establishment of protein localization to peroxisome (17); establishment of protein localization to vacuole (35); protein targeting to Golgi apparatus (2)
Aspect: biological process
Evidence codes: IBA biological aspect of ancestor; IEA electronic annotation

Genes annotated directly (5):
- CSRP3 (cysteine and glycine rich protein 3): involved in, IEA
- LAMP1 (lysosomal associated membrane protein 1): involved in, IBA; IEA
- LAMP3 (lysosomal associated membrane protein 3): involved in, IBA
- LAMP5 (lysosomal associated membrane protein family member 5): involved in, IBA
- RAB11A (RAB11A, member RAS oncogene family): involved in, IEA

Further genes annotated to more specific terms (175):
VPS8, APPL2, KPNA4, NIPBL, LOC107049500, HIKESHI, SSR3, POT1, NEDD4, LRSAM1, KPNA6, PEX5, NUP160, SEC61A2, SRP54, HACL1, NBR1, SRP68, SEC62, FAM53B, RN7SL1, TNPO1, ZDHHC15, TPR, HSPA8,
VPS4A, GNPTAB, KPNA5, NUP133, RAB8B, TIMM23, GGA3, TOMM70, PRICKLE1, PEX14, PEX6, SAMM50, SEC63, A0A8V0YYD2, SRPRB, SRP19, AP3D1, NUP93, IPO9, ATF2, PEX7, NUP62CL, LONP2, ROMO1, STK4,
ZFAND2A, NUP50, NUTF2, VPS53, NABP2, TRAM1L1, DNAJC15, IPO13, PEX10, TOMM22, TIMM17B, SRP72, SRP9, BCS1L, IPO5, PEX1, FAM53A, BRCA2, KPNA3, TIMM44, SEC61A1, NOTCH1, ZNF827, TOMM40L, PIK3R4,
LOC776067, NUP98, GET4, STAT3, M6PR, DNLZ, VPS36, AKIRIN2, PTTG1IP, TERT, VPS41, MON1A, SNUPN, STAM, RAB7A, LRWD1, MAIP1, CBL, IPO7, PEX26, GCC2, SPCS3, TOMM7, VPS37C, LOC100858626,
PHB2, SORL1, ZFYVE16, SCARB2, KPNA7, A0A8V1A741, HSPA4, HERPUD1, EIF4ENIF1, TIMM21, CLU, SEC61G, NUP35, RAB10, SNX16, IGF2R, GPN1, NUP214, TNPO3, NUP107, PTTG1IP2, RAB3GAP2, HGS, KPNB1, SRPRA,
KPNA1, MTCH1, POM121C, ZFAND6, NEURL1B, MACROH2A2, VPS37A, E2F3, NUP88, NUP153, EPS15, SPRN, GRPEL2, SGTB, NUP85, NUP155, LAPTM5, PEX12, PEX16, WBP2, ATG10, VPS54, OXA1L, SNF8, PEX13,
IPO8, VPS37D, VPS37B, RAN, PEX2, PARP1, IPO4, LOC121108872, IPO11, SRP14, PTPN23, PEX5L, HEATR3, LAMP2, TOMM20, HSPA5, GOLPH3L, MTX3, COX18, AP4M1, NUP188, KPNA2, NIPBLZ, SQSTM1, MAN1A1
